H4 histone acetyltransferase complex
Dictyostelium discoideum, Gene Ontology annotations

A protein complex which is capable of H4 histone acetyltransferase activity.

Identifier: GO:1902562
Parent terms: is a histone acetyltransferase complex
Child terms with annotated genes: H4/H2A histone acetyltransferase complex (11); NSL complex (2)
Aspect: cellular component
Evidence codes: IEA electronic annotation

Genes annotated directly (1):
- DDB_G0283075 (NuA4 histone H4 acetyltransferase complex subunit): part of, IEA

Further genes annotated to more specific terms (12):
- arpD (actin related protein 4)
- DDB_G0267638 (CHR group protein)
- DDB_G0271948 (YEATS family protein)
- DDB_G0271982 (hypothetical protein)
- DDB_G0274581 (BRD group protein)
- DDB_G0280119 (hypothetical protein)
- DDB_G0284641 (hypothetical protein)
- DDB_G0285275 (hypothetical protein)
- DDB_G0287727 (hypothetical protein)
- DDB_G0288747 (myb domain-containing protein)
- tra1 (PIKK family protein kinase)
- wdr5 (WD40 repeat-containing protein)
